Organism: Homo sapiens
Source: Enrichr library Enrichr Libraries Most Popular Genes
Set type: genes that appear most often in gene set libraries or data types
Resource: http://amp.pharm.mssm.edu/Enrichr

Genes (120):
ABL1, ACTN1, AKT1, AKT2, AKT3, ARHGAP35, ATM, AURKA, AXIN1, BAD, BCAR1, CAD, CAMK1, CAMK2A, CAMK2G, CAMK4, CAV1, CD247, CDC25A, CDC25B, CDC25C, CDH1, CDK1, CDK2, CDK6,
CDK9, CETN1, CHEK1, CHEK2, CREB1, CRYAA, CSNK1E, CTNNB1, CTNND1, DOK1, EEF2, EGFR, ERBB2, FYN, GAB1, GAB2, GAD1, GAD2, GHR, GSK3B, H2AX, H3C1, HSPB1, IKBKB, IL33,
INSR, IRS1, ITGB1, JAK1, JAK2, JAK3, KDR, KMT5A, KRT8, LAT, LCK, LYN, MAP2K4, MAP3K5, MAP3K7, MAPK1, MAPK14, MAPK3, MAPK6, MAPK8, MAPK9, MAPT, MBP, MDM2, MET,
MSN, NFKBIA, NSF, NTRK1, NTRK3, PAK1, PDGFRB, PDHA1, PDHA2, PIK3R1, PKD1, PLCG1, POLR2A, PPP1R1B, PPP1R8, PRKCA, PRKCB, PSTPIP1, PTK2, PTK2B, PXN, RAF1, RB1, RBM39, RELA,
RIPK4, RPS6KA3, SHC1, SIRT2, SMAD1, SMAD2, SMAD3, SMO, SRC, STAT1, STAT3, STAT5A, STAT5B, STAT6, STK3, STK4, TP53, TYK2, VASP, ZAP70

Gene list: Phosphatase Substrates from DEPOD
